# GOMF_HISTONE_H3K_DEACETYLASE_ACTIVITY

Organism: Mus musculus
Source: MSigDB 2026.2.Mm, GO molecular function

histone H3K deacetylase activity

Members (5):
Hdac9, Sirt7, Sirt3, Sirt6, Sirt1

Exact source: GO:0141050
